Organism: Homo sapiens
Source: Rat Genome Database disease ontology annotations
Evidence codes: IAGP association of genotype and phenotype

Genes annotated directly (2):
- HBA-LCR: IAGP from ClinVar PMID:26285051
- NPRL3 (NPR3 like, GATOR1 complex subunit): IAGP from ClinVar; IAGP from OMIM; IAGP from ClinVar PMID:16199547; 7 more

Disease: familial focal epilepsy with variable foci 3
A familial focal epilepsy with variable foci that has material basis in heterozygous mutation in the NPRL3 gene on chromosome 16p13.
Identifier: DOID:0081423
Synonyms: FFEVF3; NPRL3-related condition
Parent terms: is a familial focal epilepsy with variable foci
